GO term: mitotic sister chromatid biorientation
Species: Drosophila melanogaster
Database: Gene Ontology annotations
Description: The mitotic cell cycle process in which sister chromatids establish stable, end-on attachments to the plus ends of microtubules emanating from opposite spindle poles, oriented such that separation can proceed. This is the final step in metaphase plate congression.
Identifier: GO:1990758
Parent terms: is a sister chromatid biorientation; is a attachment of mitotic spindle microtubules to kinetochore
Aspect: biological process
Evidence codes: ISS sequence or structural similarity

Genes annotated directly (1):
- aurB (aurora B): involved in, ISS
